beta1-adrenergic receptor activity
Homo sapiens, Gene Ontology annotations

Combining with epinephrine or norepinephrine to initiate a change in cell activity via activation of a G protein, with pharmacological characteristics of beta1-adrenergic receptors.

Identifier: GO:0004940
Synonyms: beta1 adrenoceptor
Parent terms: is a beta-adrenergic receptor activity
Aspect: molecular function
Evidence codes: IBA biological aspect of ancestor; IDA direct assay; IEA electronic annotation

Genes annotated directly (1):
- ADRB1 (adrenoceptor beta 1): enables, IDA PMID:10212248; IDA PMID:12391161; IEA; IBA
